Organism: Homo sapiens
Source: ChEA3 tissue library, brain
Content: genes co-expressed with the factor in samples of this tissue

Co-expressed genes (300):
VSX2 P2RX3 TACR1 LHX3 KIF26A SHOX2 SOX14 NKX6-1 CRMP1 MNX1 ONECUT2 RP11-497J7.1 ARHGAP36 DCX PTPRS RP11-119D9.4 ZC2HC1B CELSR3 SLC5A7 SLIT2 ZSWIM5 FIGNL2 PHOX2B PBX1 KDM3B
DLC1 SLIT3 RP11-577N1.2 RP11-569G9.7 IGF1R TUBB3 NGFR CEP170 SEMA3C NEO1 TMEM132E CACNA1H MYO16 KIDINS220 FAR2P1 NCAM1 RP11-758M4.3 EIF4G2 STMN2 PCDHA2 C10orf62 ZNF462 XKR7 INA PRRC2B
GSK3B RXRG ISL2 RBFOX2 GPC2 RBP1 IL22RA2 NELL1 CACNG4 NEFM AC015922.7 EFNA2 ZMIZ1 MYT1 NES FAR2P4 DENND5B HOXD3 DPYSL5 PRDX2P1 SETP12 UBA1 HTR3A ACLY PPP1R1AP1
TET2 COX6CP7 POTEF ROBO1 MAPK8 GPR139 GNG2 DYNC1H1 MEIS1 NOVA2 FNBP1L OSTN AC011998.4 SCN3A DLG5 TUBB ZNF532 CHAT AFF4 XPR1 MEIS2 TRIO KIAA1549 RAI1 DCHS1
CMA1 L1CAM ARID1A MAP6 DEFB129 SACK1A HOXB3 ISL1 MICAL1 GRIP1 GREB1L NTN3 OR51N1P UBR4 MOXD1 AFDN ELAVL2 IGLON5 PANK3 CLASP1 GFRA1 NREP ZKSCAN8 RP11-798K23.5 RAPGEF6
DCC NKX6-3 SYN3 C12orf71 VANGL2 RELN CKAP5 MAGED1 ATAT1 TET3 RP11-145O15.2 TANC2 RP11-351I24.3 EBF3 MTATP6P4 MAPRE2 ZNF445 DPYSL3 PLXNA1 KIF21B CRABP1 CSDE1 CTNND1 JARID2 USP22
NEFL LDB1 WDR86 C2CD5 SACS MGAT5 PGAP1 MIB1 ZNF776 ZFHX4 HOXB5 LA16C-349E11.1 RLIMP1 TMTC2 SLC4A8 ACACA SESTD1 OSTCP5 AL034550.1 RP4-635A23.3 DUSP4 HMGCS1 AC009336.19 HMGCR SDK1
MAP1B NRG1 CELF3 VDAC2P2 RIMKLB PTCH1 SKAP2 MYH10 PCNX1 RP11-57B24.1 MEIS3 PBX3 ASXL3 GMIP SPAG9 RP11-82O19.2 CELSR2 AL662852.1 AL929561.1 BX248413.1 CR388407.1 CR547123.1 CR933783.1 SRGAP3 DDX17
SHC2 SH3PXD2B MAGED4 NXPH4 AL355480.3 BACH2 RP11-792A8.3 GS1-388B5.1 CRACD KDM5B TTC3 KIF1B AFAP1 ST6GAL1 SEMA6A UBR5 PLXNA3 AC138035.3 MAML3 SMPD3 PPP1R8P1 RAB3B CADM1 MAP4K4 PCNAP1
ISLR2 NSD3 SEMA6C ALMS1 MAGED4B TUBA1A PCBP4 RP3-384D21.2 ACVR2B ONECUT3 ARMCX4 GSE1 CHD4 RP11-415I12.2 APC2 GLRA2 PCDHA4 TAS2R3 FADS2 TMEM132A RPS6KL1 BAZ2B RGMB AGPS ZSWIM6
BTAF1 SLC18A3 RAF1 SNX18 NLGN4X TBX20 OR7E35P RP4-800G7.3 SLC10A4 HECTD4 ITGB8 OR1K1 IGSF3 LRRC55 LRRC49 PLEKHA6 DDX5 TMEM196 CDH12 RP11-317B17.4 SLC44A5 TMEFF1 ELAVL4 SRCAP CAMSAP1
CTD-3088G3.8 GTF2IP4 KLHL13 SREBF2 PCDHAC1 MYEF2 RASA1 CORO1C ZMYM2 GTF2I PLPPR3 H1-0 PFKFB4 ANKRD17 RNF152P1 RP11-536C10.13 UNC13B MLLT11 RERE LRP6 MATR3 ACSL4 SLIT1 GLG1 CPNE1

Transcription factor: LHX4 (LIM homeobox 4)
